Organism: Saccharomyces cerevisiae S288C
Source: Saccharomyces Genome Database phenotype annotations

Genes whose perturbation gives this phenotype (120):
- ACO2 (aconitate hydratase ACO2): null, systematic mutation set, external pH 3.0 PMID:23021432; null, systematic mutation set, external pH 5.0 PMID:23021432; null, systematic mutation set, external pH 7.5 PMID:23021432; 1 more
- ADA2 (chromatin-binding transcription regulator ADA2): null, systematic mutation set, external pH 3.0 PMID:23021432; null, systematic mutation set, external pH 5.0 PMID:23021432; null, systematic mutation set, external pH 7.5 PMID:23021432; 1 more
- ADO1 (adenosine kinase): null, systematic mutation set, external pH 3.0 PMID:23021432; null, systematic mutation set, external pH 5.0 PMID:23021432; null, systematic mutation set, external pH 7.5 PMID:23021432; 1 more
- AFG3 (AAA family ATPase AFG3): null, systematic mutation set, external pH 3.0 PMID:23021432; null, systematic mutation set, external pH 5.0 PMID:23021432
- AIM44 (Aim44p): null, systematic mutation set, external pH 3.0 PMID:23021432
- ARD1 (peptide alpha-N-acetyltransferase complex A subunit ARD1): null, systematic mutation set, external pH 5.0 PMID:23021432
- ATP1 (F1F0 ATP synthase subunit alpha): null, systematic mutation set, external pH 3.0 PMID:23021432; null, systematic mutation set, external pH 5.0 PMID:23021432; null, systematic mutation set, external pH 7.5 PMID:23021432; 1 more
- ATP15 (F1F0 ATP synthase subunit epsilon): null, systematic mutation set, external pH 5.0 PMID:23021432
- ATP22 (Atp22p): null, systematic mutation set, external pH 3.0 PMID:23021432; null, systematic mutation set, external pH 5.0 PMID:23021432; null, systematic mutation set, external pH 7.5 PMID:23021432; 1 more
- BDF1 (chromatin-binding protein BDF1): null, systematic mutation set, external pH 3.0 PMID:23021432; null, systematic mutation set, external pH 5.0 PMID:23021432; null, systematic mutation set, nonfermentable carbon source (ethanol/glycerol) PMID:23021432
- BRO1 (Bro1p): null, systematic mutation set, external pH 5.0 PMID:23021432
- BUD23 (18S rRNA (guanine1575-N7)-methyltransferase): null, systematic mutation set, external pH 3.0 PMID:23021432; null, systematic mutation set, external pH 5.0 PMID:23021432
- BUD32 (serine/threonine protein kinase BUD32): null, systematic mutation set, external pH 3.0 PMID:23021432; null, systematic mutation set, external pH 5.0 PMID:23021432; null, systematic mutation set, external pH 7.5 PMID:23021432; 1 more
- CBP2 (Cbp2p): null, systematic mutation set, external pH 5.0 PMID:23021432
- CBP6 (Cbp6p): null, systematic mutation set, external pH 5.0 PMID:23021432; null, systematic mutation set, nonfermentable carbon source (ethanol/glycerol) PMID:23021432
- CCR4 (CCR4-NOT core exoribonuclease subunit CCR4): null, systematic mutation set, external pH 5.0 PMID:23021432
- CDC40 (Cdc40p): null, systematic mutation set, external pH 5.0 PMID:23021432
- CDH1 (Cdh1p): null, systematic mutation set, external pH 5.0 PMID:23021432; null, systematic mutation set, nonfermentable carbon source (ethanol/glycerol) PMID:23021432
- CLC1 (clathrin light chain CLC1): null, systematic mutation set, external pH 3.0 PMID:23021432; null, systematic mutation set, nonfermentable carbon source (ethanol/glycerol) PMID:23021432
- CLN3 (cyclin CLN3): null, systematic mutation set, external pH 3.0 PMID:23021432; null, systematic mutation set, external pH 5.0 PMID:23021432; null, systematic mutation set, external pH 7.5 PMID:23021432; 1 more
- CNM67 (Cnm67p): null, systematic mutation set, external pH 3.0 PMID:23021432; null, systematic mutation set, external pH 5.0 PMID:23021432; null, systematic mutation set, external pH 7.5 PMID:23021432; 1 more
- COQ6 (putative N,N-dimethylaniline monooxygenase COQ6): null, systematic mutation set, external pH 3.0 PMID:23021432; null, systematic mutation set, nonfermentable carbon source (ethanol/glycerol) PMID:23021432
- COR1 (ubiquinol--cytochrome-c reductase subunit COR1): null, systematic mutation set, external pH 5.0 PMID:23021432
- CYC3 (holocytochrome c synthase CYC3): null, systematic mutation set, external pH 5.0 PMID:23021432
- CYS3 (cystathionine gamma-lyase CYS3): null, systematic mutation set, external pH 5.0 PMID:23021432
- CYS4 (cystathionine beta-synthase CYS4): null, systematic mutation set, external pH 5.0 PMID:23021432
- DEF1 (DNA damage-responsive RNA polymerase-degradation factor DEF1): null, systematic mutation set, external pH 5.0 PMID:23021432; null, systematic mutation set, nonfermentable carbon source (ethanol/glycerol) PMID:23021432
- DIA4 (putative serine--tRNA ligase DIA4): null, systematic mutation set, external pH 3.0 PMID:23021432; null, systematic mutation set, external pH 5.0 PMID:23021432; null, systematic mutation set, external pH 7.5 PMID:23021432; 1 more
- DID4 (ESCRT-III subunit protein DID4): null, systematic mutation set, external pH 5.0 PMID:23021432
- DOC1 (anaphase promoting complex subunit DOC1): null, systematic mutation set, external pH 3.0 PMID:23021432; null, systematic mutation set, external pH 7.5 PMID:23021432; null, systematic mutation set, nonfermentable carbon source (ethanol/glycerol) PMID:23021432
- ERG28 (Erg28p): null, systematic mutation set, external pH 5.0 PMID:23021432; null, systematic mutation set, external pH 7.5 PMID:23021432; null, systematic mutation set, nonfermentable carbon source (ethanol/glycerol) PMID:23021432
- FAA3 (long-chain fatty acid-CoA ligase FAA3): null, systematic mutation set, external pH 5.0 PMID:23021432
- FEN2 (Fen2p): null, systematic mutation set, external pH 3.0 PMID:23021432; null, systematic mutation set, external pH 5.0 PMID:23021432; null, systematic mutation set, external pH 7.5 PMID:23021432; 1 more
- FHN1 (Fhn1p): null, systematic mutation set, external pH 3.0 PMID:23021432
- FIS1 (Fis1p): null, systematic mutation set, external pH 3.0 PMID:23021432
- FRT2 (Frt2p): null, systematic mutation set, external pH 3.0 PMID:23021432; null, systematic mutation set, external pH 5.0 PMID:23021432
- FUN26 (nucleoside transmembrane transporter FUN26): null, systematic mutation set, external pH 3.0 PMID:23021432; null, systematic mutation set, external pH 5.0 PMID:23021432
- GCN4 (amino acid starvation-responsive transcription factor GCN4): null, systematic mutation set, external pH 3.0 PMID:23021432; null, systematic mutation set, external pH 5.0 PMID:23021432
- GCV3 (glycine decarboxylase subunit H): null, systematic mutation set, external pH 5.0 PMID:23021432
- GLN3 (nitrogen-responsive transcriptional regulator GLN3): null, systematic mutation set, external pH 3.0 PMID:23021432; null, systematic mutation set, external pH 5.0 PMID:23021432; null, systematic mutation set, external pH 7.5 PMID:23021432; 1 more
- GND1 (phosphogluconate dehydrogenase (decarboxylating) GND1): null, systematic mutation set, external pH 3.0 PMID:23021432; null, systematic mutation set, external pH 5.0 PMID:23021432; null, systematic mutation set, nonfermentable carbon source (ethanol/glycerol) PMID:23021432
- GPM2 (phosphoglycerate mutase family protein GPM2): null, systematic mutation set, external pH 5.0 PMID:23021432; null, systematic mutation set, external pH 7.5 PMID:23021432; null, systematic mutation set, nonfermentable carbon source (ethanol/glycerol) PMID:23021432
- HFI1 (Hfi1p): null, systematic mutation set, external pH 5.0 PMID:23021432
- HIT1 (Hit1p): null, systematic mutation set, external pH 5.0 PMID:23021432
- HSL7 (protein arginine N-methyltransferase): null, systematic mutation set, external pH 3.0 PMID:23021432; null, systematic mutation set, external pH 5.0 PMID:23021432; null, systematic mutation set, external pH 7.5 PMID:23021432; 1 more
- IES6 (Ies6p): null, systematic mutation set, external pH 3.0 PMID:23021432; null, systematic mutation set, external pH 5.0 PMID:23021432; null, systematic mutation set, external pH 7.5 PMID:23021432; 1 more
- IMA5 (oligo-1,6-glucosidase IMA5): null, systematic mutation set, external pH 3.0 PMID:23021432; null, systematic mutation set, nonfermentable carbon source (ethanol/glycerol) PMID:23021432
- ISA1 (Fe-binding Fe/S cluster assembly protein ISA1): null, systematic mutation set, external pH 5.0 PMID:23021432; null, systematic mutation set, nonfermentable carbon source (ethanol/glycerol) PMID:23021432
- KRE6 (beta-glucan synthesis-associated protein KRE6): null, systematic mutation set, external pH 5.0 PMID:23021432
- LOC1 (Loc1p): null, systematic mutation set, external pH 5.0 PMID:23021432; null, systematic mutation set, nonfermentable carbon source (ethanol/glycerol) PMID:23021432
- LTV1 (ribosome biogenesis protein LTV1): null, systematic mutation set, external pH 5.0 PMID:23021432; null, systematic mutation set, external pH 7.5 PMID:23021432
- MDM20 (Mdm20p): null, systematic mutation set, external pH 3.0 PMID:23021432; null, systematic mutation set, external pH 5.0 PMID:23021432; null, systematic mutation set, nonfermentable carbon source (ethanol/glycerol) PMID:23021432
- MEF2 (mitochondrial elongation factor MEF2): null, systematic mutation set, external pH 5.0 PMID:23021432
- MRPL13 (mitochondrial 54S ribosomal protein mL50 MRPL13): null, systematic mutation set, external pH 3.0 PMID:23021432; null, systematic mutation set, external pH 5.0 PMID:23021432
- MRPL31 (mitochondrial 54S ribosomal protein mL60 MRPL31): null, systematic mutation set, external pH 3.0 PMID:23021432; null, systematic mutation set, external pH 5.0 PMID:23021432; null, systematic mutation set, external pH 7.5 PMID:23021432; 1 more
- MRPL32 (mitochondrial 54S ribosomal protein bL32m MRPL32): null, systematic mutation set, external pH 3.0 PMID:23021432; null, systematic mutation set, external pH 5.0 PMID:23021432; null, systematic mutation set, nonfermentable carbon source (ethanol/glycerol) PMID:23021432
- MRPL51 (mitochondrial 54S ribosomal protein mL43 MRPL51): null, systematic mutation set, external pH 5.0 PMID:23021432; null, systematic mutation set, nonfermentable carbon source (ethanol/glycerol) PMID:23021432
- MRPL6 (mitochondrial 54S ribosomal protein uL6m MRPL6): null, systematic mutation set, external pH 3.0 PMID:23021432; null, systematic mutation set, external pH 5.0 PMID:23021432; null, systematic mutation set, nonfermentable carbon source (ethanol/glycerol) PMID:23021432
- MRPS8 (mitochondrial 37S ribosomal protein uS8m MRPS8): null, systematic mutation set, external pH 3.0 PMID:23021432; null, systematic mutation set, external pH 5.0 PMID:23021432
- MSD1 (aspartate--tRNA ligase MSD1): null, systematic mutation set, external pH 3.0 PMID:23021432; null, systematic mutation set, external pH 5.0 PMID:23021432; null, systematic mutation set, nonfermentable carbon source (ethanol/glycerol) PMID:23021432
- MSH1 (mismatch repair ATPase MSH1): null, systematic mutation set, external pH 5.0 PMID:23021432
- MSY1 (tyrosine--tRNA ligase MSY1): null, systematic mutation set, external pH 3.0 PMID:23021432; null, systematic mutation set, external pH 5.0 PMID:23021432; null, systematic mutation set, nonfermentable carbon source (ethanol/glycerol) PMID:23021432
- NPL6 (Npl6p): null, systematic mutation set, nonfermentable carbon source (ethanol/glycerol) PMID:23021432
- OCT1 (metalloendopeptidase): null, systematic mutation set, external pH 5.0 PMID:23021432
- ORT1 (Ort1p): null, systematic mutation set, external pH 3.0 PMID:23021432; null, systematic mutation set, external pH 7.5 PMID:23021432; null, systematic mutation set, nonfermentable carbon source (ethanol/glycerol) PMID:23021432
- PET111 (Pet111p): null, systematic mutation set, external pH 5.0 PMID:23021432; null, systematic mutation set, external pH 7.5 PMID:23021432
- PET112 (glutamyl-tRNA(Gln) amidotransferase subunit PET112): null, systematic mutation set, external pH 3.0 PMID:23021432; null, systematic mutation set, external pH 5.0 PMID:23021432; null, systematic mutation set, nonfermentable carbon source (ethanol/glycerol) PMID:23021432
- PIM1 (ATP-dependent Lon protease PIM1): null, systematic mutation set, external pH 5.0 PMID:23021432
- POS5 (NADH kinase): null, systematic mutation set, external pH 5.0 PMID:23021432
- PRS3 (ribose phosphate diphosphokinase subunit PRS3): null, systematic mutation set, external pH 3.0 PMID:23021432; null, systematic mutation set, external pH 5.0 PMID:23021432; null, systematic mutation set, nonfermentable carbon source (ethanol/glycerol) PMID:23021432
- QCR7 (ubiquinol--cytochrome-c reductase subunit 7): null, systematic mutation set, external pH 5.0 PMID:23021432
- RHO5 (Rho family GTPase RHO5): null, systematic mutation set, external pH 3.0 PMID:23021432
- RML2 (mitochondrial 54S ribosomal protein uL2m RML2): null, systematic mutation set, external pH 5.0 PMID:23021432; null, systematic mutation set, nonfermentable carbon source (ethanol/glycerol) PMID:23021432
- RPA49 (DNA-directed RNA polymerase I subunit RPA49): null, systematic mutation set, external pH 5.0 PMID:23021432
- RPB4 (DNA-directed RNA polymerase II subunit RPB4): null, systematic mutation set, external pH 5.0 PMID:23021432
- RPL20B (60S ribosomal protein eL20 RPL20B): null, systematic mutation set, external pH 5.0 PMID:23021432
- RPL27A (60S ribosomal protein eL27 RPL27A): null, systematic mutation set, external pH 3.0 PMID:23021432; null, systematic mutation set, external pH 5.0 PMID:23021432
- RPL31A (60S ribosomal protein eL31 RPL31A): null, systematic mutation set, external pH 7.5 PMID:23021432; null, systematic mutation set, nonfermentable carbon source (ethanol/glycerol) PMID:23021432
- RPS18A (40S ribosomal protein uS13 RPS18A): null, systematic mutation set, external pH 5.0 PMID:23021432
- RRF1 (Rrf1p): null, systematic mutation set, external pH 5.0 PMID:23021432
- RRG7 (Rrg7p): null, systematic mutation set, external pH 3.0 PMID:23021432; null, systematic mutation set, external pH 7.5 PMID:23021432; null, systematic mutation set, nonfermentable carbon source (ethanol/glycerol) PMID:23021432
- RRG9 (mitochondrial ribosome assembly protein RRG9): null, systematic mutation set, external pH 7.5 PMID:23021432; null, systematic mutation set, nonfermentable carbon source (ethanol/glycerol) PMID:23021432
- RSM19 (mitochondrial 37S ribosomal protein uS19m RSM19): null, systematic mutation set, external pH 5.0 PMID:23021432; null, systematic mutation set, nonfermentable carbon source (ethanol/glycerol) PMID:23021432
- SAG1 (Sag1p): null, systematic mutation set, external pH 5.0 PMID:23021432
- SDD2 (Sdd2p): null, systematic mutation set, external pH 3.0 PMID:23021432; null, systematic mutation set, nonfermentable carbon source (ethanol/glycerol) PMID:23021432
- SFP1 (zinc-coordinating transcription factor SFP1): null, systematic mutation set, external pH 3.0 PMID:23021432; null, systematic mutation set, external pH 5.0 PMID:23021432; null, systematic mutation set, nonfermentable carbon source (ethanol/glycerol) PMID:23021432
- SGF73 (deubiquitination module subunit SGF73): null, systematic mutation set, external pH 5.0 PMID:23021432
- SNC1 (SNAP receptor SNC1): null, systematic mutation set, external pH 5.0 PMID:23021432
- SNT309 (Snt309p): null, systematic mutation set, external pH 5.0 PMID:23021432; null, systematic mutation set, nonfermentable carbon source (ethanol/glycerol) PMID:23021432
- SPO7 (Nem1-Spo7 phosphatase regulatory subunit SPO7): null, systematic mutation set, external pH 3.0 PMID:23021432; null, systematic mutation set, external pH 5.0 PMID:23021432; null, systematic mutation set, external pH 7.5 PMID:23021432
- SPT10 (Spt10p): null, systematic mutation set, external pH 3.0 PMID:23021432; null, systematic mutation set, external pH 5.0 PMID:23021432; null, systematic mutation set, external pH 7.5 PMID:23021432; 1 more
- SPT4 (transcription elongation factor SPT4): null, systematic mutation set, external pH 3.0 PMID:23021432; null, systematic mutation set, external pH 7.5 PMID:23021432
- SPT7 (SAGA histone acetyltransferase complex subunit SPT7): null, systematic mutation set, external pH 3.0 PMID:23021432; null, systematic mutation set, external pH 5.0 PMID:23021432; null, systematic mutation set, external pH 7.5 PMID:23021432; 1 more
- SSZ1 (ribosome-associated complex protein SSZ1): null, systematic mutation set, external pH 5.0 PMID:23021432; null, systematic mutation set, nonfermentable carbon source (ethanol/glycerol) PMID:23021432
- STE20 (mitogen-activated protein kinase kinase kinase kinase STE20): null, systematic mutation set, external pH 3.0 PMID:23021432; null, systematic mutation set, nonfermentable carbon source (ethanol/glycerol) PMID:23021432
- STP22 (ubiquitin-binding ESCRT-I subunit protein STP22): null, systematic mutation set, external pH 3.0 PMID:23021432; null, systematic mutation set, external pH 5.0 PMID:23021432; null, systematic mutation set, external pH 7.5 PMID:23021432; 1 more
- SWD1 (COMPASS subunit protein SWD1): null, systematic mutation set, external pH 3.0 PMID:23021432; null, systematic mutation set, external pH 5.0 PMID:23021432
- TIF3 (Tif3p): null, systematic mutation set, external pH 5.0 PMID:23021432
- TOM1 (E3 ubiquitin-protein ligase TOM1): null, systematic mutation set, external pH 3.0 PMID:23021432; null, systematic mutation set, external pH 5.0 PMID:23021432
- TPD3 (protein phosphatase 2A structural subunit TPD3): null, systematic mutation set, external pH 5.0 PMID:23021432
- TVP18 (Tvp18p): null, systematic mutation set, external pH 5.0 PMID:23021432
- UGO1 (mitofusin complex protein UGO1): null, systematic mutation set, external pH 3.0 PMID:23021432; null, systematic mutation set, external pH 5.0 PMID:23021432
- VMA11 (H(+)-transporting V0 sector ATPase subunit c'): null, systematic mutation set, external pH 5.0 PMID:23021432
- VMA22 (Vma22p): null, systematic mutation set, external pH 5.0 PMID:23021432; null, systematic mutation set, nonfermentable carbon source (ethanol/glycerol) PMID:23021432
- VMA5 (H(+)-transporting V1 sector ATPase subunit C): null, systematic mutation set, external pH 5.0 PMID:23021432
- VMA7 (H(+)-transporting V1 sector ATPase subunit F): null, systematic mutation set, external pH 5.0 PMID:23021432
- VMA8 (H(+)-transporting V1 sector ATPase subunit D): null, systematic mutation set, external pH 5.0 PMID:23021432
- VPH2 (Vph2p): null, systematic mutation set, external pH 3.0 PMID:23021432; null, systematic mutation set, external pH 5.0 PMID:23021432; null, systematic mutation set, external pH 7.5 PMID:23021432
- VPS65 (Dubious open reading frame; unlikely to encode a functional protein, based on available experimental and comparative sequence data; not conserved in closely related Saccharomyces species; 75% of ORF overlaps the verified gene SFH1; deletion causes a vacuolar protein sorting defect and blocks anaerobic growth): null, systematic mutation set, external pH 3.0 PMID:23021432; null, systematic mutation set, external pH 5.0 PMID:23021432; null, systematic mutation set, nonfermentable carbon source (ethanol/glycerol) PMID:23021432
- YBL044W (uncharacterized protein): null, systematic mutation set, external pH 5.0 PMID:23021432
- YCL007C: null, systematic mutation set, external pH 3.0 PMID:23021432; null, systematic mutation set, external pH 5.0 PMID:23021432; null, systematic mutation set, external pH 7.5 PMID:23021432
- YCP4 (flavodoxin-like fold family protein): null, systematic mutation set, external pH 5.0 PMID:23021432
- YDR433W: null, systematic mutation set, external pH 5.0 PMID:23021432
- YER068C-A: null, systematic mutation set, external pH 5.0 PMID:23021432; null, systematic mutation set, external pH 7.5 PMID:23021432; null, systematic mutation set, nonfermentable carbon source (ethanol/glycerol) PMID:23021432
- YIM2 (Dubious open reading frame; unlikely to encode a functional protein, based on available experimental and comparative sequence data; not conserved in closely related Saccharomyces species; 5% of ORF overlaps the verified gene IMP1): null, systematic mutation set, external pH 5.0 PMID:23021432
- YJR056C (uncharacterized protein): null, systematic mutation set, external pH 5.0 PMID:23021432
- YML009W-B: null, systematic mutation set, external pH 3.0 PMID:23021432; null, systematic mutation set, external pH 5.0 PMID:23021432; null, systematic mutation set, external pH 7.5 PMID:23021432; 1 more
- YPK1 (serine/threonine protein kinase YPK1): null, systematic mutation set, external pH 5.0 PMID:23021432
- YPR099C (uncharacterized protein): null, systematic mutation set, external pH 5.0 PMID:23021432; null, systematic mutation set, nonfermentable carbon source (ethanol/glycerol) PMID:23021432
- ZUO1 (zuotin): null, systematic mutation set, external pH 3.0 PMID:23021432; null, systematic mutation set, external pH 5.0 PMID:23021432

Phenotype: chemical compound accumulation: decreased (proton)
Parent terms: is a chemical compound accumulation: decreased
